# Nevus comedonicus

Organism: Homo sapiens
Source: Human Phenotype Ontology gene annotations

A type of epidermal nevus characterized by closely arranged, dilated follicular openings with keratinous plugs resembling classical comedones.

Genes with this phenotype in their diseases (1):
- NEK9 (NIMA related kinase 9): Nevus Comedonicus (OMIM:617025)

Identifier: HP:0020154
Parent terms: is a Epidermal nevus
